# HMGA2 (high mobility group AT-hook 2)

Organism: Homo sapiens
Source: ChEA3 tissue library, brain
Content: genes co-expressed with the factor in samples of this tissue

Co-expressed genes (300):
SFRP1, CKS2, SINHCAF, YAP1, G3BP1, SYNE2, LBR, GLI3, IGF2BP3, SVIL, PAICS, AJUBA, TPM1, NUSAP1, FBN2, SMC4, PTBP2, WDHD1, VCAN, TMPO, FBN3, MKI67, KIF23, SRSF3, PRKDC,
ARID2, TGFBR1, TOP2A, KIF20B, PPP6R3, PRTG, HMGB2, RAI14, CCDC14, CNOT9, RPL7, PXDN, PTTG1, HNRNPA2B1, SET, REST, WEE1, KIF22, CDON, NONO, ADAMTS9, LAMA1, PHIP, CNN2, SRSF2,
SRSF10, GPX8, FBLN1, TFAP2C, CTB-60B18.23, TPX2, ASPM, LRRN1, MXRA5, LAMB1, TEAD1, DSG2, TRIM59, ANP32E, COL2A1, HSPG2, KIF4A, ARRDC3, EIF3E, SMC3, THRAP3, RRM1, WTAP, TRA2A, CDH1,
KIRREL1, CASP2, MMS22L, RBMX, CGB7, CEMIP2, XRCC5, IGF2BP2, GJC1, TRIM24, FANCD2, PKP2, KIF14, STK26, NCAPG, NUP107, CNOT2, HSPD1, SUPT16H, KIF20A, PDK1, ARHGAP28, FSTL1, SCAF11, G2E3,
MFAP2, GPC4, TUBB, TTK, NT5DC2, FOXG1, BUB1, BRCA2, CTB-60B18.22, HMGN2, NUP160, HNRNPA0, ECT2, HNRNPA1, TP53, AC011043.1, SMC2, MME, SHROOM3, NCAPD2, EFNB2, MOV10, MID1, CTSV, CCNB2,
CKAP2, DCBLD2, ITGA2, DACH1, PRPF40A, HMGB1, POGLUT3, FOXM1, NDC80, RPS3A, HELLS, SIX4, BIRC5, PTK7, MELK, C18orf54, DSP, MAD2L1, SMARCC1, IVNS1ABP, FAT4, PAPOLA, ARHGAP11B, CLDN6, COL5A2,
PLK1, KPNA2, PLAGL1, ESPL1, IGF1R, FUBP1, CBX5, RAD51AP1, BUB1B, THUMPD1, NUP205, IQGAP2, SLC2A3, RO60, PRSS8, LIX1, AURKB, NAA15, LAMC1, CCNB1, KIF2C, ADAMTSL4, TNFRSF19, EEF1A1, DHX15,
RREB1, CENPF, STIL, MCM3, HMCN1, MYH10, PDGFC, MSH6, EIF2S3, CDK1, SKA1, CAPN6, ZFP42, POLE, PALLD, SLC38A1, AKAP13, BARD1, TEAD3, GSTP1, DLGAP5, KRT18, POLQ, MAPK1IP1L, HAUS6,
CCAR1, CALU, LECT2, TMEM209, SLC16A1, CSE1L, KIF11, NPM1, IGF2BP1, CHD7, KIF18A, AGO2, ARID3B, TLK1, BRIP1, GDF6, PSMA4, RACGAP1, HNRNPR, COPB1, ZNF462, ARID1A, DSC2, ZNF217, CDC20,
PCLAF, COL4A6, CEP78, CCNA2, ZNF286A, KRT8, H2AZ1, MTF2, DIAPH3, CCNG1, BCAT1, PHLDB2, CKAP2L, CENPK, FAT1, ATAD2, EDNRA, CARD8, CTNND1, CREB5, N4BP2, RPS15A, IRS1, EML4, CDH3,
COL5A1, SAR1A, CENPE, SP1, NASP, SOX9, GRHL2, EXOSC8, SKIDA1, TEAD2, HEATR1, HMMR, DMRTA2, HDAC2, GDI2, FIGN, ZBTB10, SLC5A1, CHD1, FBN1, WNT6, ACVR2B, HNRNPH1, RYK, XPO1,
DMRT3, BCAM, FDFT1, EPHA1, GPC6, PARPBP, PHF6, PTPN14, CREB3L2, OSTC, FST, EIF4EBP2, KANK4, HAPLN1, TCERG1, ARHGAP11A, CCND1, H3-3B, EZR, ISYNA1, GINS4, LEF1, PAN3, AL365202.1, CSNK1A1
